Immune cells, Ovary
Homo sapiens, singleCellBase

Subtypes: Innate immune cells
Papers: Single-cell reconstruction of follicular remodeling in the Human adult ovary
Tissue: Ovary

Markers, PMID 31320652 (2):
- CD53 (CD53 molecule)
- CXCR4 (C-X-C motif chemokine receptor 4)

Markers, PMID 31320652 (2):
CD68, IFI30
